ifit1
Homo sapiens, Harmonizome dataset GeneRIF Biological Term Annotations

interferon-induced protein with tetratricopeptide repeats 1. This gene encodes a protein containing tetratricopeptide repeats that was originally identified as induced upon treatment with interferon. The encoded protein may inhibit viral replication and translational initiation. This gene is located in a cluster on chromosome 10 with five other closely related genes. There is a pseudogene for this gene on chromosome 13. Alternatively spliced transcript variants encoding multiple isoforms have been observed. [provided by RefSeq, Aug 2012] (NCBI Entrez Gene Database, 3434)

Set type: biological term
Association: gene-biological term associations from literature-supported statements describing functions of genes
Measurement: association by literature curation

Genes (5):
CTNNB1 IFIT1 IFIT5 WNT2B WNT9B
